Organism: Canis lupus familiaris
Source: Gene Ontology annotations
Aspect: biological process
Evidence codes: IEA electronic annotation

Genes annotated directly (2):
- CHRND (cholinergic receptor nicotinic delta subunit): involved in, IEA
- VPS54 (VPS54 subunit of GARP complex): involved in, IEA

GO term: skeletal muscle tissue growth
The increase in size or mass of a skeletal muscle. This may be due to a change in the fiber number or size.
Identifier: GO:0048630
Parent terms: is a developmental growth; part of skeletal muscle tissue development
